TBP-class protein binding
Candida albicans SC5314, Gene Ontology annotations

Binding to a member of the class of TATA-binding proteins (TBP), including any of the TBP-related factors (TRFs).

Identifier: GO:0017025
Parent terms: is a general transcription initiation factor binding
Aspect: molecular function
Evidence codes: IBA biological aspect of ancestor; IEA electronic annotation

Genes annotated directly (1):
- SUA72 (Sua72p): enables, IEA; IBA

Genes annotated directly: enables, IBA (7):
- TOA2 (transcription initiation factor IIA subunit gamma)
- TAF145 (Taf145p)
- TAF12L
- TAF12
- RRN11 (Rrn11p)
- SUA71 (transcription factor TFIIB)
- NCB2 (negative cofactor 2 transcription regulator complex subunit)
